Organism: Homo sapiens
Source: TransmiR v3, ChIP-seq

Level 1: binding at a predicted promoter (30):
hsa-mir-101-2, hsa-mir-10396a, hsa-mir-12136, hsa-mir-1289-1, hsa-mir-1302-10, hsa-mir-1302-3, hsa-mir-2467, hsa-mir-3064, hsa-mir-3648-2, hsa-mir-3913-1, hsa-mir-3913-2, hsa-mir-3921, hsa-mir-422a, hsa-mir-4440, hsa-mir-4441, hsa-mir-4477a, hsa-mir-4485, hsa-mir-4520-2, hsa-mir-4793, hsa-mir-486-1, hsa-mir-5047, hsa-mir-548f-3, hsa-mir-5696, hsa-mir-624, hsa-mir-626,
hsa-mir-6752, hsa-mir-6859-2, hsa-mir-7-3, hsa-mir-8078, hsa-mir-8089

Level 2: binding at a promoter supported by high-throughput data (34):
- hsa-mir-4782
- hsa-mir-6862-2
- hsa-mir-1278
- hsa-mir-588
- hsa-mir-5000
- hsa-mir-1292
- hsa-mir-1253
- hsa-mir-4786
- hsa-mir-3942
- hsa-mir-4727
- hsa-mir-3614
- hsa-mir-4438
- hsa-mir-6862-1
- hsa-mir-4263
- hsa-mir-5089
- hsa-mir-762
- hsa-mir-6866
- hsa-mir-5001
- hsa-mir-6859-3
- hsa-mir-558
- hsa-mir-627
- hsa-mir-4644
- hsa-mir-3121
- hsa-mir-877
- hsa-mir-103a-2
- hsa-mir-933
- hsa-mir-4503
- hsa-mir-4707
- hsa-mir-6512
- hsa-mir-2909
- hsa-mir-1322
- hsa-mir-3680-1
- hsa-mir-3115
- hsa-mir-4774

Transcription factor: ZNF225 (zinc finger protein 225)
